# regulation of programmed cell death (GO:0043067)

Organism: Drosophila melanogaster
Source: FlyEnrichr library GO Biological Process 2018
Set type: genes annotated to a Gene Ontology biological process

Genes (62):
Myc, Dref, smo, grim, IFT57, Met, Debcl, mav, scw, Drep1, gbb, Aatf, cos, Drep2, Dark, Mdh2, Uba1, Cyp40, Pink1, morgue, ptc, CG7387, l(2)tid, Dredd, Su(var)205,
DCAF12, Vps25, MED24, l(3)psg2, daw, lsn, Fili, Phlpp, Ras85D, spin, Daxx, Actbeta, Drep3, Sirt1, dpp, gce, Vps36, Pak, PhKgamma, Srrm1, Buffy, BNIP3, park, lok, fkh,
Fmr1, Pka-C1, scny, Csk, Hipk, HtrA2, Drice, eEF5, fwe, myo, Dronc, hid
